RQCD1
Homo sapiens, miEAA, NPInter mature

microRNAs (19):
hsa-miR-520b-3p hsa-miR-520c-3p hsa-miR-429 hsa-miR-372-3p hsa-miR-520f-3p hsa-miR-23a-3p hsa-miR-520a-3p hsa-miR-302a-3p hsa-miR-302e hsa-miR-302c-3p hsa-miR-302b-3p hsa-miR-200b-5p hsa-miR-182-3p hsa-miR-302d-3p hsa-miR-181b-3p hsa-miR-200c-3p hsa-miR-520e-3p hsa-miR-520d-3p hsa-miR-373-3p
